Organism: Mus musculus
Source: Gene Ontology annotations
Aspect: biological process
Evidence codes: IBA biological aspect of ancestor

Genes annotated directly: involved in, IBA (8):
- Exosc2 (exosome component 2)
- Exosc3 (exosome component 3)
- Exosc4 (exosome component 4)
- Exosc5 (exosome component 5)
- Exosc6 (exosome component 6)
- Exosc7 (exosome component 7)
- Exosc8 (exosome component 8)
- Exosc9 (exosome component 9)

GO term: U4 snRNA 3'-end processing
Any process involved in forming the mature 3' end of a U4 snRNA molecule.
Identifier: GO:0034475
Synonyms: U4 snRNA 3' end processing
Parent terms: is a snRNA 3'-end processing
